# RREB1 human tf ARCHS4 coexpression

Organism: Homo sapiens
Source: Enrichr library ARCHS4 TFs Coexp
Set type: genes whose expression correlates most with the named gene across public RNA-seq samples
Resource: http://amp.pharm.mssm.edu/archs4

Genes (299):
STAG3L5P, ALMS1, HTT, WDFY4, SFMBT2, TNRC18, MYCBP2, LIMD1, PCNT, RP11-1212A22.1, DOCK8, USP36, TRAPPC10, CUL9, ASH1L, KDM2A, EPPK1, SULT1A1, TRIM38, SIPA1L3, P2RY2, TET3, FBRS, POLR1A, ZFYVE26,
RASEF, CUX1, RPAP2, TMPPE, TRPM7, CHD2, AL589743.1, CFLAR, ACSF3, CLK3, MBNL1, EEF2K, SP100, RBM47, CYP3A5, UBR5, AP000347.2, BLOC1S6, PGPEP1, CYB5R4, HELB, OGT, HERC1, VPS13D, KIAA1671,
RBM33, LENG8, DENND3, KAT6A, MARCKSL1P1, ETV6, COBLL1, NFATC3, RP11-958N24.1, GRAMD4, PARVG, ARID1B, CPT1A, MACROH2A1, SLC26A1, UBR4, POLE, ZZEF1, PIEZO1, RILPL2, PHKA2, DDI2, NCOR1, ERBB3, MDN1,
POM121, ACIN1, GFI1, GIGYF1, CAD, SCART1, MGA, PLD1, PPARGC1B, ASXL2, ZNF646, USP24, NFAT5, PPARA, DOCK2, ENOSF1, BRD1, MPV17L, HLA-DQA1, DOT1L, CABIN1, SFT2D2, MROH1, PDZD8, DNAH1,
MORC4, ATP8B4, PER1, ANKLE2, APOL6, DIAPH1, VPS13B, CLMN, PLCG2, ATXN7, HNRNPA1P54, TEP1, MED13, LRBA, TACC1, LRRFIP1, RBM39, GAK, FOXK1, DNM2, TMEM63A, GOLGA8J, PLEKHM1P1, ATP9B, SPG11,
HUWE1, FUT4, REL, DNHD1, ESYT2, SMG1P1, AKAP13, PSME4, SETD1B, STARD9, TYRO3P, GCN1, CCDC88C, TBC1D8, TTC7A, NUMA1, FAM241A, SEC16A, SRRM2, BRD2, SMG1P3, URB1, UGGT1, SPN, CREBBP,
GOLGA2P5, MYB, LPP, RBM15, SMG1, H2AC19, ELF1, ALPK1, KMT2C, MYORG, NCKAP1L, ATP11A, SRCAP, POLR2J3, VAV3, CCDC125, BAZ2A, VPS13C, ZNF407, MAP3K5, MAN2C1, NR2C2, CEP192, FNDC3B, RP11-274B21.1,
NUFIP2, RALGAPA2, RRBP1, ITGA4, ARFGEF2, NADSYN1, PATJ, AGO2, HELZ, DMXL1, FOSL2, SUPT6H, RNF169, CDK12, EP300, HECTD1, KIAA1328, CSRNP1, ZNF562, GPR35, ITSN2, CNOT1, DIDO1, TMEM14EP, AP000769.1,
BIRC6, CEBPA, CIITA, AHR, CDK13, LNPEP, WDPCP, AC000078.5, NUP214, SMARCA2, PHC3, SMCR8, MED12, ETS2, TAB3, WASH5P, TRIM56, H6PD, INPP5D, PCNX1, BAHCC1, ZC3H4, UTRN, MAVS, TLE3,
ATP11B, TENT5A, NFKBIZ, MYO9B, PIKFYVE, MEF2D, TGOLN2, BMP2K, NSD1, MYO18A, TRIP12, RP11-488L18.4, ITPR2, MAP3K1, ZFC3H1, SPEN, SULT1B1, RP11-10O17.1, IRAK3, DENND4A, RPTOR, RUNX1, HCFC1, ELK4, NUP210,
ACOT11, MYO15B, VPS13A, CASZ1, TIGD1, SYNE3, MLXIP, BLTP2, PKD1P1, PHF12, AFF1, PARP15, TRRAP, IRF2BP2, TIFAB, RAB11FIP1, SZT2, MED13L, ECHDC2, CTDP1, AHNAK, TCF20, HERC2, PCNX3, NRROS,
RP11-124L9.2, KHNYN, SH3BP2, AVL9, BCL2, ZBED6, MDM4, CACNA2D4, PCF11, PSD4, CAT, RANBP2, KYNU, MYO1G, PPP6R1, ZNF414, NPIPB5, TBC1D2B, GOLGA8N, B4GALNT2, HIPK1, CICP14, MACF1, FRK
